Term: Li-Fraumeni syndrome
Species: Homo sapiens
Database: DISEASES (Jensen lab), knowledge channel; confidence from 1 to 5
Description: A syndrome characterized by autosomal dominant inheritance of increased risk of developing several types of cancer, including breast cancer, osteosarcomata and soft tissue sarcomata.
Identifier: DOID:3012
Synonyms: LFS; Li-Fraumeni familiar cancer susceptibility syndrome; sarcoma, breast, leukaemia and adrenal gland syndrome; sarcoma, breast, leukemia, and adrenal gland (SBLA) syndrome; sarcoma family syndrome of Li and Fraumeni; SBLA syndrome
Parent terms: is a autosomal dominant disease; is a Hereditary Neoplastic Syndromes; is a DNA Repair-Deficiency Disorders

Genes annotated directly (4):
- CDKN2A (cyclin dependent kinase inhibitor 2A): confidence 4, UniProtKB-KW
- CHEK2 (checkpoint kinase 2): confidence 5, MedlinePlus | confidence 4, UniProtKB-KW
- MED12 (mediator complex subunit 12): confidence 5, MedlinePlus
- TP53 (tumor protein p53): confidence 5, MedlinePlus | confidence 4, UniProtKB-KW
